Organism: Schizosaccharomyces pombe
Source: PomBase single-locus phenotype annotations

Genes whose perturbation gives this phenotype (4):
- maf1 (RNA polymerase III-inhibiting protein Maf1): maf1delta (deletion, transcript expression level) PMID:36794724
- mrp1 (ncRNA): mrp1-ND90 (partial_nucleotide_deletion, Not assayed or wild type, gel electrophoresis) PMID:8887563
- pac1 (double-strand-specific ribonuclease Pac1): pac1-A342T (amino_acid_mutation, Not assayed or wild type, transcript expression level) PMID:2406130
- sla1 (La-motif domain-containing protein): sla1delta (deletion, Northern assay) PMID:9404894

Phenotype: formation of abnormal tRNA processing intermediates
A cellular process phenotype observed in the vegetative growth phase of the life cycle in which the intermediate RNAs formed during tRNA processing differ from wild type in size.
Identifier: FYPO:0001555
Synonyms: abnormal tRNA maturation intermediates; formation of abnormal tRNA processing intermediates during vegetative growth
Parent terms: is a abnormal tRNA processing
